regulation of organelle transport along microtubule
Canis lupus familiaris, Gene Ontology annotations

Any process that modulates the frequency, rate or extent of organelle transport along microtubule.

Identifier: GO:1902513
Synonyms: regulation of microtubule-based organelle localization
Parent terms: is a regulation of intracellular transport; is a regulation of microtubule-based movement
Regulates: regulates organelle transport along microtubule
Child terms with annotated genes: regulation of vesicle transport along microtubule (2)
Aspect: biological process
Evidence codes: IEA electronic annotation

Genes annotated directly (2):
- HAP1 (huntingtin associated protein 1): involved in, IEA
- LAMP1 (lysosomal associated membrane protein 1): involved in, IEA

Further genes annotated to more specific terms (2):
BORCS5, STK11
